Organism: Caenorhabditis elegans
Source: WormBase anatomy annotations

Genes expressed here (1):
- pop-1 (Protein pop-1): WBPaper00004579

Structure: V5R.a nucleus
nucleus of pedigree V5R.a
Identifier: WBbt:0003091
Parent terms: is a nucleus; is a Nucleus; part of hyp7; part of hyp7; part of hyp7 syncytium male; part of hyp7 syncytium hermaphrodite
